GO term: response to cold
Species: Bos taurus
Database: Gene Ontology annotations
Description: Any process that results in a change in state or activity of a cell or an organism (in terms of movement, secretion, enzyme production, gene expression, etc.) as a result of a cold stimulus, a temperature stimulus below the optimal temperature for that organism.
Identifier: GO:0009409
Parent terms: is a response to stress; is a response to temperature stimulus
Child terms with annotated genes: cold acclimation (2); cellular response to cold (8)
Aspect: biological process
Evidence codes: IBA biological aspect of ancestor; IEA electronic annotation; ISS sequence or structural similarity

Genes annotated directly (3):
- HSP90AA1 (heat shock protein 90 alpha family class A member 1): involved in, ISS
- HSPA2 (heat shock protein family A (Hsp70) member 2): involved in, ISS
- HSPD1 (heat shock protein family D (Hsp60) member 1): involved in, ISS

Genes annotated directly: involved in, IEA (5):
SCN11A CIRBP ACOT11 ZNF516 TRPA1

Genes annotated directly: involved in, IBA (4):
SLC25A27, UCP1, UCP2, UCP3

Further genes annotated to more specific terms (7):
- EIF2AK4 (eukaryotic translation initiation factor 2 alpha kinase 4)
- RNF34 (ring finger protein 34)
- EIF2AK3 (eukaryotic translation initiation factor 2 alpha kinase 3)
- CIDEA (cell death inducing DFFA like effector a)
- APPL2 (adaptor protein, phosphotyrosine interacting with PH domain and leucine zipper 2)
- SAXO1 (stabilizer of axonemal microtubules 1)
- DNAJC3 (DnaJ heat shock protein family (Hsp40) member C3)
